Cell type: Pituitary stem cell (PSC), Pituitary
Species: Homo sapiens
Database: CellMarker 2.0
Papers: Single nucleus transcriptome and chromatin accessibility of postmortem human pituitaries reveal diverse stem cell regulatory mechanisms. Cell reports 2022 (PMID 35263594)
Tissue: Pituitary
Condition: normal

Marker genes (3):
- LGR4 (leucine rich repeat containing G protein-coupled receptor 4): experiment (PMID 35263594)
- SOX9 (SRY-box transcription factor 9): experiment (PMID 35263594)
- RBPMS (RNA binding protein, mRNA processing factor): experiment (PMID 35263594)
